# dGTPase activity (GO:0008832)

Organism: Mus musculus
Source: miEAA, GO Annotations indirect mature

microRNAs (6):
- mmu-miR-185-5p
- mmu-miR-1943-5p
- mmu-miR-335-5p
- mmu-miR-3473a
- mmu-miR-541-5p
- mmu-miR-882
